# spliceosome conformational change to release U4 (or U4atac) and U1 (or U11)

Organism: Bos taurus
Source: Gene Ontology annotations
Aspect: biological process
Evidence codes: IBA biological aspect of ancestor; IEA electronic annotation

Rearrangement of the pre-catalytic spliceosome containing U4 (or U4atac) and U1 (or U11) snRNPs to unpair U4 (or U4atac) from U6 (or U6atac) and release it from the spliceosomal complex along with U1 (or U11).

Genes annotated directly (1):
- SNRNP200 (small nuclear ribonucleoprotein U5 subunit 200): involved in, IBA; IEA

Identifier: GO:0000388
Parent terms: is a protein-RNA complex assembly; part of spliceosomal conformational changes to generate catalytic conformation
